Dementia
Homo sapiens, Human Phenotype Ontology gene annotations

A loss of global cognitive ability of sufficient amount to interfere with normal social or occupational function. Dementia represents a loss of previously present cognitive abilities, generally in adults, and can affect memory, thinking, language, judgment, and behavior.

Identifier: HP:0000726
Synonyms: Dementia, progressive; Progressive dementia
Parent terms: is a Mental deterioration
Child terms with annotated genes: Frontal lobe dementia (19); Frontotemporal dementia (48); Frontolimbic dementia (1); Subcortical dementia (3)

Genes with this phenotype in their diseases (195):
- AARS1: leukoencephalopathy, hereditary diffuse, with spheroids 2 (OMIM:619661, 2/2)
- AARS2: leukoencephalopathy, progressive, with ovarian failure (OMIM:615889, 1/6)
- ABCB7 (ATP binding cassette subfamily B member 7): X-linked sideroblastic anemia with ataxia (OMIM:301310, 1/1)
- ABCD1: adrenoleukodystrophy (OMIM:300100)
- ADA2: Sneddon syndrome (ORPHA:820, frequent)
- ADH1C: late-onset Parkinson disease (OMIM:168600)
- ALDH18A1: Autosomal dominant spastic paraplegia type 9B (ORPHA:447757, occasional); Autosomal dominant spastic paraplegia type 9A (ORPHA:447753, occasional)
- APOE: Alzheimer disease 3 (OMIM:607822); Alzheimer disease 4 (OMIM:606889, 1/2); Alzheimer disease 2 (OMIM:104310)
- APP: Early-onset autosomal dominant Alzheimer disease (ORPHA:1020, very frequent); cerebral amyloid angiopathy, APP-related (OMIM:605714, 1/4); Alzheimer disease type 1 (OMIM:104300); 4 more
- APTX (aprataxin): ataxia, early-onset, with oculomotor apraxia and hypoalbuminemia (OMIM:208920)
- ARSA: Metachromatic leukodystrophy, adult form (ORPHA:309271, frequent)
- ASAH1: spinal muscular atrophy-progressive myoclonic epilepsy syndrome (OMIM:159950)
- ATN1: Dentatorubral pallidoluysian atrophy (ORPHA:101, frequent); dentatorubral-pallidoluysian atrophy (OMIM:125370, 18/51)
- ATP13A2: Autosomal recessive spastic paraplegia type 78 (ORPHA:513436, very rare); Kufor-Rakeb syndrome (ORPHA:306674, very frequent); autosomal recessive spastic paraplegia type 78 (OMIM:617225, 2/5); 1 more
- ATP6V0A2: Autosomal recessive cutis laxa type 2, classic type (ORPHA:357074, very frequent)
- ATP6V1A: Autosomal recessive cutis laxa type 2, classic type (ORPHA:357074, very frequent)
- ATP6V1E1: Autosomal recessive cutis laxa type 2, classic type (ORPHA:357074, very frequent)
- ATP7B: Wilson disease (OMIM:277900)
- ATRX: Cushing disease (ORPHA:96253, very rare)
- ATXN10: spinocerebellar ataxia type 10 (OMIM:603516)
- ATXN2: spinocerebellar ataxia type 2 (OMIM:183090); Spinocerebellar ataxia type 2 (ORPHA:98756, frequent); late-onset Parkinson disease (OMIM:168600)
- ATXN3: Machado-Joseph disease (OMIM:109150); late-onset Parkinson disease (OMIM:168600)
- ATXN8OS: late-onset Parkinson disease (OMIM:168600)
- AUH: 3-methylglutaconic aciduria type 1 (OMIM:250950, 2/10)
- BRAF: Cushing disease (ORPHA:96253, very rare)
- C19orf12: neurodegeneration with brain iron accumulation 4 (OMIM:614298)
- C9orf72: frontotemporal dementia and/or amyotrophic lateral sclerosis 1 (OMIM:105550)
- CBLIF: Congenital intrinsic factor deficiency (ORPHA:332, frequent)
- CDH23: Cushing disease (ORPHA:96253, very rare)
- CERS1: progressive myoclonic epilepsy type 8 (OMIM:616230, 4/4)
- CFAP43: normal pressure hydrocephalus (OMIM:236690)
- CHMP2B: Semantic dementia (ORPHA:100069, frequent)
- CISD2: Wolfram syndrome (ORPHA:3463, occasional)
- CLN3: neuronal ceroid lipofuscinosis 3 (OMIM:204200)
- CLN6: ceroid lipofuscinosis, neuronal, 6B (Kufs type) (OMIM:204300, 9/14)
- CLN8: Northern epilepsy (ORPHA:1947, occasional)
- CMPK2: Bilateral striopallidodentate calcinosis (ORPHA:1980, frequent)
- COL4A1: microangiopathy and leukoencephalopathy, pontine, autosomal dominant (OMIM:618564, 1/18)
- CP: aceruloplasminemia (OMIM:604290)
- CPT1C: Autosomal dominant spastic paraplegia type 73 (ORPHA:444099)
- CST3: ACys amyloidosis (OMIM:105150)
- CSTB: Unverricht-Lundborg syndrome (OMIM:254800, 1/3); Progressive myoclonic epilepsy type 1 (ORPHA:308, occasional)
- CTSF: neuronal ceroid lipofuscinosis 13 (OMIM:615362, 4/4)
- CUBN: Imerslund-Grasbeck syndrome type 1 (OMIM:261100)
- CYLD: frontotemporal dementia and/or amyotrophic lateral sclerosis 8 (OMIM:619132, 12/12)
- CYP27A1: cerebrotendinous xanthomatosis (OMIM:213700)
- DCTN1 (dynactin subunit 1): Perry syndrome (ORPHA:178509, occasional)
- DGUOK: Adult-onset multiple mitochondrial DNA deletion syndrome due to DGUOK deficiency (ORPHA:329314, occasional); autosomal recessive progressive external ophthalmoplegia with mitochondrial DNA deletions 4 (OMIM:617070, 1/6)
- DLAT: Pyruvate dehydrogenase E2 deficiency (ORPHA:79244, occasional)
- DNAJC13: Hereditary late-onset Parkinson disease (ORPHA:411602, very rare)
- DNAJC5: ceroid lipofuscinosis, neuronal, 4 (Kufs type) (OMIM:162350, 1/1)
- DNAJC6: Young-onset Parkinson disease (ORPHA:2828, occasional)
- DNM1L: Autosomal dominant optic atrophy, classic form (ORPHA:98673, very rare)
- DNMT1: hereditary sensory neuropathy-deafness-dementia syndrome (OMIM:614116); autosomal dominant cerebellar ataxia, deafness and narcolepsy (OMIM:604121, 2/4)
- EIF4G1: Hereditary late-onset Parkinson disease (ORPHA:411602, very rare)
- EPG5: neurodevelopmental disorder with parkinsonism or other movement abnormalities (OMIM:621506, 3/5)
- EPM2A (EPM2A glucan phosphatase, laforin): Lafora disease (ORPHA:501, frequent); myoclonic epilepsy of Lafora 1 (OMIM:254780)
- ERCC4: xeroderma pigmentosum group F (OMIM:278760, occasional)
- ERCC8: Cockayne syndrome type 1 (OMIM:216400)
- FBXO7 (F-box protein 7): Parkinsonian-pyramidal syndrome (ORPHA:171695, occasional)
- FMR1: Fragile X-associated tremor/ataxia syndrome (ORPHA:93256, very frequent); fragile X-associated tremor/ataxia syndrome (OMIM:300623)
- FTL: neuroferritinopathy (OMIM:606159)
- GALC: Adult Krabbe disease (ORPHA:206448, occasional)
- GBA1 (glucosylceramidase beta 1): Gaucher disease type III (OMIM:231000); Gaucher disease type 3 (ORPHA:77261, frequent); Hereditary late-onset Parkinson disease (ORPHA:411602, very rare); 2 more
- GBA2: hereditary spastic paraplegia 46 (OMIM:614409, 5/5); Autosomal recessive spastic paraplegia type 46 (ORPHA:320391, occasional)
- GBE1: Adult polyglucosan body disease (ORPHA:206583, occasional)
- GCDH (glutaryl-CoA dehydrogenase): Glutaryl-CoA dehydrogenase deficiency (ORPHA:25, occasional)
- GIGYF2: Hereditary late-onset Parkinson disease (ORPHA:411602, very rare)
- GM2A (ganglioside GM2 activator): Tay-Sachs disease AB variant (OMIM:272750)
- GPRC5B: megalencephalic leukoencephalopathy with subcortical cysts 3 (OMIM:620447, 3/3)
- GRN: Semantic dementia (ORPHA:100069, frequent)
- HEXA: Tay-Sachs disease (OMIM:272800)
- HLA-DQB1: inherited Creutzfeldt-Jakob disease (OMIM:123400)
- HTRA1: Cerebral autosomal recessive arteriopathy-subcortical infarcts-leukoencephalopathy (ORPHA:199354, occasional); cerebral arteriopathy, autosomal recessive, with subcortical infarcts and leukoencephalopathy 2 (OMIM:600142, 6/7); cerebral arteriopathy, autosomal dominant, with subcortical infarcts and leukoencephalopathy, type 2 (OMIM:616779, 1/11)
- HTRA2: Young-onset Parkinson disease (ORPHA:2828, occasional)
- HTT: Juvenile Huntington disease (ORPHA:248111, frequent); Huntington disease (OMIM:143100)
- IRF6: autosomal dominant popliteal pterygium syndrome (OMIM:119500)
- ITM2B (integral membrane protein 2B): ITM2B-related cerebral amyloid angiopathy 2 (OMIM:117300); ABri amyloidosis (OMIM:176500)
- JAM2: Bilateral striopallidodentate calcinosis (ORPHA:1980, frequent)
- JPH3: Huntington disease-like 2 (ORPHA:98934, occasional); Huntington disease-like 2 (OMIM:606438)
- KCTD7: Progressive myoclonic epilepsy type 3 (ORPHA:263516, occasional)
- LIG3: Mitochondrial neurogastrointestinal encephalomyopathy (ORPHA:298, very rare)
- LMNB1: Adult-onset autosomal dominant leukodystrophy (ORPHA:99027, very rare)
- LRRK2: Young-onset Parkinson disease (ORPHA:2828, occasional); Hereditary late-onset Parkinson disease (ORPHA:411602, very rare); autosomal dominant Parkinson disease 8 (OMIM:607060)
- LYST: Chédiak-Higashi syndrome (ORPHA:167, occasional)
- MAPT: Progressive supranuclear palsy-pure akinesia with gait freezing syndrome (ORPHA:240094, occasional); semantic dementia (OMIM:600274, 7/10); Semantic dementia (ORPHA:100069, frequent); 2 more
- MATR3: amyotrophic lateral sclerosis type 21 (OMIM:606070, occasional); Vocal cord and pharyngeal distal myopathy (ORPHA:600, very rare)
- MBTPS2: Ichthyosis follicularis-alopecia-photophobia syndrome (ORPHA:2273, frequent)
- MMACHC: Methylmalonic acidemia with homocystinuria, type cblC (ORPHA:79282, very rare); methylmalonic aciduria and homocystinuria type cblC (OMIM:277400)
- MME: Spinocerebellar ataxia type 43 (ORPHA:497764)
- MPO: Alzheimer disease type 1 (OMIM:104300)
- MT-ATP6: NARP syndrome (OMIM:551500); NARP syndrome (ORPHA:644, frequent)
- MT-ATP8: Kearns-Sayre syndrome (ORPHA:480, occasional)
- MT-CO1: MELAS syndrome (OMIM:540000); MELAS (ORPHA:550, very frequent)
- MT-CO2: MELAS syndrome (OMIM:540000); MELAS (ORPHA:550, very frequent)
- MT-CO3 (mitochondrially encoded cytochrome c oxidase III): MELAS syndrome (OMIM:540000); MELAS (ORPHA:550, very frequent)
- MT-CYB: MELAS syndrome (OMIM:540000)
- MT-ND1: MELAS syndrome (OMIM:540000); MELAS (ORPHA:550, very frequent)
- MT-ND4: MELAS (ORPHA:550, very frequent)
- MT-ND5: MELAS syndrome (OMIM:540000); MELAS (ORPHA:550, very frequent)
- MT-ND6: MELAS syndrome (OMIM:540000); MELAS (ORPHA:550, very frequent)
- MT-TC: MELAS syndrome (OMIM:540000)
- MT-TE (mitochondrially encoded tRNA glutamic acid): Myopathy and diabetes mellitus (ORPHA:2596, very rare)
- MT-TF: MELAS syndrome (OMIM:540000); MELAS (ORPHA:550, very frequent)
- MT-TH: MELAS syndrome (OMIM:540000); MELAS (ORPHA:550, very frequent)
- MT-TK: MELAS syndrome (OMIM:540000)
- MT-TL1: MELAS syndrome (OMIM:540000); Kearns-Sayre syndrome (ORPHA:480, occasional); MELAS (ORPHA:550, very frequent)
- MT-TL2: MELAS syndrome (OMIM:540000)
- MT-TQ: MELAS syndrome (OMIM:540000); MELAS (ORPHA:550, very frequent)
- MT-TS1: MELAS syndrome (OMIM:540000); MELAS (ORPHA:550, very frequent)
- MT-TS2: MELAS syndrome (OMIM:540000); MELAS (ORPHA:550, very frequent)
- MT-TT: late-onset Parkinson disease (OMIM:168600)
- MT-TV: MELAS syndrome (OMIM:540000)
- MT-TW: MELAS syndrome (OMIM:540000); MELAS (ORPHA:550, very frequent)
- MYORG: Bilateral striopallidodentate calcinosis (ORPHA:1980, frequent)
- NAA60: Bilateral striopallidodentate calcinosis (ORPHA:1980, frequent)
- NDP: Norrie disease (OMIM:310600)
- NDUFA1: mitochondrial complex I deficiency, nuclear type 12 (OMIM:301020, 2/3)
- NHLRC1: Lafora disease 2 (OMIM:620681, 9/17); Lafora disease (ORPHA:501, frequent)
- NOTCH2NLC: Neuronal intranuclear inclusion disease (ORPHA:2289, frequent); neuronal intranuclear inclusion disease (OMIM:603472, 45/57)
- NOTCH3: cerebral arteriopathy, autosomal dominant, with subcortical infarcts and leukoencephalopathy, type 1 (OMIM:125310, 5/10); CADASIL (ORPHA:136, occasional)
- NPC1: Niemann-Pick disease, type C1 (OMIM:257220)
- NPC2: Niemann-Pick disease, type C2 (OMIM:607625)
- NR3C1: Cushing disease (ORPHA:96253, very rare)
- NR4A2: late-onset Parkinson disease (OMIM:168600)
- OPA1: Autosomal dominant optic atrophy, classic form (ORPHA:98673, very rare)
- PANK2: pantothenate kinase-associated neurodegeneration (OMIM:234200, 11/24)
- PARK7: Young-onset Parkinson disease (ORPHA:2828, occasional)
- PDE10A: Childhood-onset benign chorea with striatal involvement (ORPHA:494541)
- PDGFB: basal ganglia calcification, idiopathic, 5 (OMIM:615483, 1/31); Bilateral striopallidodentate calcinosis (ORPHA:1980, frequent)
- PDGFRB: basal ganglia calcification, idiopathic, 4 (OMIM:615007, 1/13); Bilateral striopallidodentate calcinosis (ORPHA:1980, frequent)
- PINK1: Young-onset Parkinson disease (ORPHA:2828, occasional); autosomal recessive early-onset Parkinson disease 6 (OMIM:605909)
- PLAU: Alzheimer disease type 1 (OMIM:104300)
- PNPLA6: Cerebellar ataxia-hypogonadism syndrome (ORPHA:1173, occasional)
- PODXL: Young-onset Parkinson disease (ORPHA:2828, occasional)
- POLG: Mitochondrial neurogastrointestinal encephalomyopathy (ORPHA:298, very rare); mitochondrial DNA depletion syndrome 4a (OMIM:203700); sensory ataxic neuropathy, dysarthria, and ophthalmoparesis (OMIM:607459, 1/7)
- PPIB: Autosomal dominant optic atrophy, classic form (ORPHA:98673, very rare)
- PPP2R2B: spinocerebellar ataxia type 12 (OMIM:604326); Spinocerebellar ataxia type 12 (ORPHA:98762, occasional)
- PRDM8 (PR/SET domain 8): early-onset Lafora body disease (OMIM:616640)
- PRDX1: methylmalonic aciduria and homocystinuria type cblC (OMIM:277400)
- PRICKLE1: Progressive myoclonic epilepsy type 1 (ORPHA:308, occasional)
- PRKAR1B: PRKAR1B-related neurodegenerative dementia with intermediate filaments (ORPHA:412066, obligate)
- PRKN: Young-onset Parkinson disease (ORPHA:2828, occasional)
- PRNP: Inherited Creutzfeldt-Jakob disease (ORPHA:282166, frequent); fatal familial insomnia (OMIM:600072); Huntington disease-like 1 (OMIM:603218); 6 more
- PSAP: Metachromatic leukodystrophy, adult form (ORPHA:309271, frequent)
- PSEN1: Alzheimer disease 3 (OMIM:607822); semantic dementia (OMIM:600274, 7/10); Early-onset autosomal dominant Alzheimer disease (ORPHA:1020, very frequent); 1 more
- PSEN2: Early-onset autosomal dominant Alzheimer disease (ORPHA:1020, very frequent); dilated cardiomyopathy 1V (OMIM:613697, 1/18); Alzheimer disease 4 (OMIM:606889, 1/2)
- RAB39B: early-onset parkinsonism-intellectual disability syndrome (OMIM:311510, occasional)
- RNF216: cerebellar ataxia-hypogonadism syndrome (OMIM:212840, 6/12); Cerebellar ataxia-hypogonadism syndrome (ORPHA:1173, occasional)
- ROGDI: Amelocerebrohypohidrotic syndrome (ORPHA:1946, very frequent); amelocerebrohypohidrotic syndrome (OMIM:226750)
- RRM2B: Mitochondrial neurogastrointestinal encephalomyopathy (ORPHA:298, very rare); Kearns-Sayre syndrome (ORPHA:480, occasional)
- RRP12: Bilateral striopallidodentate calcinosis (ORPHA:1980, frequent)
- SCARB2: Progressive myoclonic epilepsy type 1 (ORPHA:308, occasional)
- SDHA: Isolated succinate-CoQ reductase deficiency (ORPHA:3208, very rare)
- SDHAF1: Isolated succinate-CoQ reductase deficiency (ORPHA:3208, very rare)
- SDHB: Isolated succinate-CoQ reductase deficiency (ORPHA:3208, very rare)
- SDHD: Isolated succinate-CoQ reductase deficiency (ORPHA:3208, very rare)
- SERPINI1 (serpin family I member 1): familial encephalopathy with neuroserpin inclusion bodies (OMIM:604218)
- SLC13A5: Amelocerebrohypohidrotic syndrome (ORPHA:1946, very frequent)
- SLC20A2: Bilateral striopallidodentate calcinosis (ORPHA:1980, frequent)
- SMPD1: Chronic neurovisceral acid sphingomyelinase deficiency (ORPHA:618891, occasional)
- SNCA: autosomal dominant Parkinson disease 4 (OMIM:605543); Young-onset Parkinson disease (ORPHA:2828, occasional); Parkinsonian-pyramidal syndrome (ORPHA:171695, occasional); 3 more
- SNCAIP: late-onset Parkinson disease (OMIM:168600)
- SNCB: Lewy body dementia (OMIM:127750)
- SORL1: Early-onset autosomal dominant Alzheimer disease (ORPHA:1020, very frequent)
- SPAST: hereditary spastic paraplegia 4 (OMIM:182601)
- SPG11: Autosomal recessive spastic paraplegia type 11 (ORPHA:2822, occasional)
- SPG21 (SPG21 abhydrolase domain containing, maspardin): mast syndrome (OMIM:248900, 14/14); Autosomal recessive spastic paraplegia type 21 (ORPHA:101001, very frequent)
- STARD7: epilepsy, familial adult myoclonic, 2 (OMIM:607876, 5/199)
- SYNJ1: Young-onset Parkinson disease (ORPHA:2828, occasional)
- TBP: spinocerebellar ataxia type 17 (OMIM:607136, 5/5); late-onset Parkinson disease (OMIM:168600)
- TIMM8A (translocase of inner mitochondrial membrane 8A): Mohr-Tranebjaerg syndrome (ORPHA:52368, occasional)
- TMEM106B: Semantic dementia (ORPHA:100069, frequent)
- TOMM40: Early-onset autosomal dominant Alzheimer disease (ORPHA:1020, very frequent)
- TP53: Cushing disease (ORPHA:96253, very rare)
- TREM2: polycystic lipomembranous osteodysplasia with sclerosing leukoencephalopathy 2 (OMIM:618193); Early-onset autosomal dominant Alzheimer disease (ORPHA:1020, very frequent); Semantic dementia (ORPHA:100069, frequent); 2 more
- TREX1: retinal vasculopathy with cerebral leukoencephalopathy and systemic manifestations (OMIM:192315, 33/70)
- TRPM7: amyotrophic lateral sclerosis-parkinsonism-dementia complex (OMIM:105500, 1/3)
- TTR: amyloidosis, hereditary systemic 1 (OMIM:105210)
- TUBA4A: spastic ataxia 11, autosomal dominant (OMIM:621226, 3/22)
- TUBB4A: Primary dystonia, DYT4 type (ORPHA:98805, occasional)
- TWNK (twinkle mtDNA helicase): sensory ataxic neuropathy, dysarthria, and ophthalmoparesis (OMIM:607459, 1/7); progressive external ophthalmoplegia with mitochondrial DNA deletions, autosomal dominant 3 (OMIM:609286)
- TYMP: Mitochondrial neurogastrointestinal encephalomyopathy (ORPHA:298, very rare)
- TYROBP: polycystic lipomembranous osteodysplasia with sclerosing leukoencephalopathy 1 (OMIM:221770, 6/6)
- UCHL1 (ubiquitin C-terminal hydrolase L1): Young-onset Parkinson disease (ORPHA:2828, occasional)
- USP48: Cushing disease (ORPHA:96253, very rare)
- USP8: Cushing disease (ORPHA:96253, very rare)
- VCP: Adult-onset distal myopathy due to VCP mutation (ORPHA:329478, frequent); inclusion body myopathy with Paget disease of bone and frontotemporal dementia type 1 (OMIM:167320, 1/5)
- VPS13A: VPS13A-related neurodegenerative disease (OMIM:200150, occasional)
- VPS13C: Young-onset Parkinson disease (ORPHA:2828, occasional); autosomal recessive early-onset Parkinson disease 23 (OMIM:616840, 3/3)
- VPS35: Hereditary late-onset Parkinson disease (ORPHA:411602, very rare)
- WDR45 (WD repeat domain 45): neurodegeneration with brain iron accumulation 5 (OMIM:300894, 5/5); Beta-propeller protein-associated neurodegeneration (ORPHA:329284, frequent)
- WFS1: Wolfram syndrome (ORPHA:3463, occasional); Wolfram-like syndrome (ORPHA:411590, very frequent)
- XPR1 (xenotropic and polytropic retrovirus receptor 1): Bilateral striopallidodentate calcinosis (ORPHA:1980, frequent); basal ganglia calcification, idiopathic, 6 (OMIM:616413)
- ZFYVE26: Kjellin syndrome (ORPHA:100996, occasional)

Genes in whose patients this phenotype was looked for and not seen (14):
- ANXA11 : amyotrophic lateral sclerosis type 23 (OMIM:617839, 0/12)
- CHCHD2 (coiled-coil-helix-coiled-coil-helix domain containing 2): Parkinson disease 22, autosomal dominant (OMIM:616710, 0/12)
- COQ7 (coenzyme Q7, hydroxylase): autosomal recessive distal hereditary motor neuronopathy 9 (OMIM:620402, 0/3)
- ERBB4 : amyotrophic lateral sclerosis type 19 (OMIM:615515, 0/3)
- LAMB1 (laminin subunit beta 1): adult-onset leukoencephalopathy without lacunae (OMIM:621424, 0/2)
- MME : Charcot-Marie-Tooth disease axonal type 2T (OMIM:617017, 0/10)
- NKX2-1 (NK2 homeobox 1): hereditary progressive chorea without dementia (OMIM:118700, 0/4)
- POLG : mitochondrial DNA depletion syndrome 1 (OMIM:603041, 0/35)
- PRKN : autosomal recessive juvenile Parkinson disease 2 (OMIM:600116, 0/10)
- RAB32 (RAB32, member RAS oncogene family): Parkinson disease 26, autosomal dominant, susceptibility to (OMIM:620923, 0/1)
- RAB3A (RAB3A, member RAS oncogene family): Spinocerebellar ataxia 52 (OMIM:621535, 0/13)
- SAMD9L (sterile alpha motif domain containing 9 like): spinocerebellar ataxia 49 (OMIM:619806, 0/9)
- SPTLC1 (serine palmitoyltransferase long chain base subunit 1): amyotrophic lateral sclerosis 27, juvenile (OMIM:620285, 0/11)
- TYMP : mitochondrial DNA depletion syndrome 1 (OMIM:603041, 0/35)

Further genes annotated to more specific terms (30):
- ANG (angiogenin)
- ANXA11 (annexin A11)
- CCNF (cyclin F)
- CFAP410 (cilia and flagella associated protein 410)
- CHCHD10 (coiled-coil-helix-coiled-coil-helix domain containing 10)
- CSF1R (colony stimulating factor 1 receptor)
- DAO (D-amino acid oxidase)
- ERBB4 (erb-b2 receptor tyrosine kinase 4)
- FIG4 (FIG4 phosphoinositide 5-phosphatase)
- FUS (FUS DNA/RNA binding protein)
- GLE1 (GLE1 RNA export mediator)
- GLT8D1 (glycosyltransferase 8 domain containing 1)
- HNRNPA1 (heterogeneous nuclear ribonucleoprotein A1)
- HNRNPA2B1 (heterogeneous nuclear ribonucleoprotein A2/B1)
- LRP12 (LDL receptor related protein 12)
- NEFH (neurofilament heavy chain)
- NEK1 (NIMA related kinase 1)
- OPTN (optineurin)
- PFN1 (profilin 1)
- PLA2G6 (phospholipase A2 group VI)
- PRPH (peripherin)
- SOD1 (superoxide dismutase 1)
- SQSTM1 (sequestosome 1)
- TAF15 (TATA-box binding protein associated factor 15)
- TARDBP (TAR DNA binding protein)
- TBK1 (TANK binding kinase 1)
- TIA1 (TIA1 cytotoxic granule associated RNA binding protein)
- UBQLN2 (ubiquilin 2)
- UNC13A (unc-13 homolog A)
- VAPB (VAMP associated protein B and C)
